# Heart Rupture, Post-Infarction

Organism: Rattus norvegicus
Source: Rat Genome Database disease ontology annotations
Evidence codes: ISO sequence orthology

Laceration or tearing of cardiac tissues appearing after MYOCARDIAL INFARCTION.

Genes annotated directly (2):
- Msr1 (macrophage scavenger receptor 1): ISO PMID:17389263
- Plau (plasminogen activator, urokinase): ISO from CTD PMID:9403446

Identifier: DOID:9003023
Synonyms: Post-Infarction Cardiac Rupture; Post-Infarction Cardiac Ruptures; Post-Infarction Heart Ruptures
Parent terms: is a Heart Rupture
